Set: G00912UN
Species: Homo sapiens
Database: Harmonizome dataset GlyGen Glycosylated Proteins
Link: https://glygen.org/glycan/G00912UN
Set type: glycan
Association: protein-ligand (chemical) associations curated from protein association studies
Measurement: association by literature curation

Genes (140):
A1BG A2M ACE2 ACP3 ADAMDEC1 ADGRF5 AFM AGT AHSG ALCAM ANKRD62 ANPEP APMAP APOB APOC4 APOD APOH APOM ATRN AZGP1 BRCA1 BTD C1R C1RL C1S
C2 C3 C4A C4B C4BPA C4BPB C7 C8A C9 CACNA2D1 CD69 CFB CFH CFHR2 CFHR3 CFI CLDN18 CLU CNDP1 CNTN4 COPS2 CP CPE CPN2 CUBN
DDX11 DPP10 DSC2 F11 F13B F2 F3 F5 FER1L6 FETUB FGFR1 FGG FN1 FSIP2 GBA1LP GPLD1 HELQ HGFAC HP HPX HSPD1 HYOU1 IFNAR2 IGHA1 IGHA2
IGHG1 IGHM IKBIP ITGB3 ITIH1 ITIH2 ITIH4 JCHAIN KLK3 KLKB1 KMT5B KNG1 L1CAM LAMP1 LAMP2 LCORL LGALS3BP MASP1 MDM2 MPO MST1 NAGLU NBL1 NRG1 NTRK2
OLFM1 ORM1 ORM2 PECAM1 PFKL PGLYRP2 PIGR PLA2R1 PLG PLXNB1 PLXNC1 PON1 PPP1R21 PRKAA2 PROC PROS1 QSOX1 SCARB2 SELENOP SEMG2 SERPINA1 SERPINA10 SERPINA3 SERPINA4 SERPINA6
SERPINA7 SERPINC1 SERPIND1 SERPINF2 SERPING1 SHBG SLC20A1 TIMP1 UMOD VASN VNN2 VTN VWF ZNF318 ZNF432
